Organism: Homo sapiens
Source: KEA3, STRING library
Content: functional partners from STRING

Associated proteins (276):
SIK1, USO1, GCG, DOCK7, ITGB1, ELMO2, TRIB3, PARP1, GRIK4, RIPOR3, CSNK2A3, ADIPOQ, MAP3K3, PLEK, CXCL8, FRYL, TRRAP, PDP1, ERBB3, TSSK6, AGAP2, PPARGC1A, MAPK3, CLASP1, SIK2,
STK10, TAOK1, NUAK2, MAPK8, GOLPH3, CDC42, VRK3, EIF4EBP1, HSPA14, IL1B, EIF2AK4, LPIN3, CRK, GORASP1, HPS3, VEGFA, HASPIN, TAOK2, TTK, ITPKB, WNK1, MBP, FAM20C, PPCDC, CETN3,
EIF4EBP3, PRKAB2, RPS6KA1, EBI3, PFKFB2, TNS1, STK11IP, AKT1S1, BRCA2, MICAL3, ADK, STYX, YAP1, MOB2, MARK3, PCDH7, DCX, PKMYT1, SLC2A4, RICTOR, HSP90AA1, PAX6, RHEB, PI3, CAMKK2,
TSSK4, ZNHIT6, MOB1B, MAPT, CCND1, STK4, CTNND1, LOC102724560, MASTL, SNRK, LAMTOR1, GHRL, MFF, DNAJB1, STK11, GOLGA3, PTH, CSNK2A2, ARHGAP35, MAPK14, FBXO33, MLYCD, CERT1, MOB1A, RPTOR,
STK25, MSRB2, SLIT3, GASK1A, POC1A, PTEN, ASNSD1, SIK3, SCMH1, MAPK1, SPON1, DAB2, LATS2, NEDD9, RAP2A, DCAF7, VRK2, ITGA3, VLDLR, TSC1, BRCA1, ELMO1, MLST8, MARK4, EPHA10,
HTN3, PIM1, LDLR, PPP1CC, MEF2C, SLIT1, FRY, GOLGA2, WDTC1, HRAS, DCHS1, PTK2B, NUAK1, AAK1, CCM2, MELK, PIM2, MARK2, EZR, PLD1, HEY2, BRSK1, NKX6-1, IRS1, EIF4E,
DNMT3A, CAB39, MAF1, ANGPT1, FPGT, MAP3K8, PCDH19, PRKAG2, PIP4K2A, MED21, RIPOR1, TSSK1B, MTOR, TBC1D1, STK3, LEP, STK38L, YWHAQ, TPD52, WNK4, SMAD4, BRSK2, APP, TSSK2, PRKAG3,
STRADB, TSC2, INS, ILK, CDKN2A, STK40, CREB1, MAPK7, DIAPH1, A1BG-AS1, SCYL2, DUSP5, DNMT3B, STOX1, PTGS2, TAGLN, HARS2, SULT1E1, NAMPT, ELMO3, PIK3C2B, XPO7, VPS25, TRIB2, CD34,
CAB39L, PIK3C3, TRIB1, APOE, RPS6KB1, TBC1D14, TBC1D4, HMGA1, PI4KA, NES, VEGFC, NKX6-2, PIM3, RPAP3, SLK, CAMKK1, HLF, HUNK, PPP1CB, WNK2, C1QBP, STK26, GASK1B, CALM1, MAPK9,
PIK3CG, NIM1K, SPOCK3, BDNF, STK24, DCHS2, G6PC1, MARK1, CRTC2, LIMD2, ATR, RELN, DNMT1, RPS6, PASK, PAFAH1B1, PFKFB3, C11orf98, ENY2, CSNK2A1, PRKAB1, SPRR2F, LRP8, LATS1, PPM1E,
AKT1, CD24, UNC45A, STK38, ULK4, PRKACA, WNK3, TSSK3, CD38, CIMAP1D, TJP1, TAC1, NOTCH1, FBXL19, C5orf24, ATIC, EGF, PRKAA2, FAM20A, PRKAG1, PRKAA1, DEPDC5, SIRT1, XPO1, BRK1,
TP53

Kinase: STRADA (STE20 related adaptor alpha)
